Organism: Mus musculus
Source: Alliance of Genome Resources disease annotations
Evidence codes: IEA electronic annotation

Associated genes (1):
- Scn2a (sodium channel, voltage-gated, type II, alpha): implicated via orthology, IEA based on SCN2A (Hsa)

Disease: developmental and epileptic encephalopathy 11
A developmental and epileptic encephalopathy characterized by infantile onset of refractory seizures, delayed neurologic development, and persistent neurologic abnormalities that has material basis in heterozygous mutation in the SCN2A gene on chromosome 2q24.
Identifier: DOID:0080421
Synonyms: DEE11; early infantile epileptic encephalopathy 11; EIEE11; SCN2A-RELATED GENERALIZED EPILEPSY WITH FEBRILE SEIZURES PLUS
Parent terms: is a early infantile epileptic encephalopathy; is a autosomal dominant disease; is a developmental and epileptic encephalopathy
